Vascular cell, Skin, Cutaneous epithelioid angiomatous nodule
Homo sapiens, CellMarker 2.0

Papers: Cutaneous soft tissue tumors: diagnostically disorienting epithelioid tumors that are not epithelial, and other perplexing mesenchymal lesions. Modern pathology : an official journal of the United States and Canadian Academy 2019 (PMID 31685962)
Tissue: Skin
Condition: Cutaneous epithelioid angiomatous nodule

Marker genes (3):
- CD34 (CD34 molecule): review (PMID 31685962)
- ERG (ETS transcription factor ERG): review (PMID 31685962)
- PECAM1 (platelet and endothelial cell adhesion molecule 1): reported as CD31; review (PMID 31685962)
